GO term: telomere capping
Species: Gallus gallus
Database: Gene Ontology annotations
Description: A process in which telomeres are protected from degradation and fusion, thereby ensuring chromosome stability by protecting the ends from both degradation and from being recognized as damaged DNA. May be mediated by specific single- or double-stranded telomeric DNA binding proteins.
Identifier: GO:0016233
Synonyms: telomere end protection
Parent terms: is a telomere maintenance
Child terms with annotated genes: protection from non-homologous end joining at telomere (5); telomeric 3' overhang formation (4)
Aspect: biological process
Evidence codes: IBA biological aspect of ancestor; IEA electronic annotation

Genes annotated directly (2):
- ACD (adrenocortical dysplasia homolog): involved in, IEA; IBA
- POT1 (protection of telomeres 1): involved in, IBA; IEA

Genes annotated directly: involved in, IEA (5):
- A0A8V0XUV6
- DCLRE1B (DNA cross-link repair 1B)
- PRKDC (protein kinase, DNA-activated, catalytic polypeptide)
- STN1 (STN1, CST complex subunit)
- TERF1 (telomeric repeat binding factor 1)

Further genes annotated to more specific terms (5):
MRE11 NBN RAD50 TERF2IP TERF2
